Organism: Mus musculus
Source: Gene Ontology annotations
Aspect: biological process
Evidence codes: IEA electronic annotation; IMP mutant phenotype; ISO sequence orthology

Genes annotated directly (3):
- Abca1 (ATP-binding cassette, sub-family A member 1): involved in, IMP (occurs in macrophage; part of interleukin-1 beta production; has input Il1b) PMID:29937375; IEA; ISO
- Adam8 (a disintegrin and metallopeptidase domain 8): involved in, ISO
- Adam17 (a disintegrin and metallopeptidase domain 17): involved in, IEA; ISO

Further genes annotated to more specific terms (205):
Abcb1a, Abcb1b, Abcc4, Abcc8, Acvr2b, Adcyap1, Adora3, Agt, Agtr1a, Anxa1, Ap2b1, Aqp1, Best1, Brsk1, Btk, Cacna1a, Cacna1b, Cacna1c, Cadps, Cadps2, Cartpt, Ccdc186, Cckar, Cd300a, Cdk16,
Cga, Comt, Cpe, Cplx1, Cplx2, Cplx3, Cplx4, Crh, Cyb5r4, Dgat1, Dgki, Dio2, Doc2a, Doc2b, Doc2g, Dvl1, Ecrg4, Edn1, Edn3, Ednrb, Efr3a, Erc1, Erc2, Exoc3l, Fam3a,
Fam3b, Fcer1a, Fcer1g, Fcgr3, Ffar1, Ffar4, Fkbp1b, Foxd1, Fshb, Fshr, Fzd4, Gata3, Ghrh, Ghsr, Glp1r, Gnat1, Gpr119, Hmga1, Hnf1a, Hnf1b, Htt, Ighe, Il1rn, Il6, Ildr2,
Inhba, Jagn1, Kcnj8, Kcnq1, Kpna4, Lep, Lin7a, Lin7b, Lin7c, Ltbp4, Lyn, Mafa, Mc4r, Myo5a, Napa, Neurod1, Nf1, Niban2, Nisch, Nos2, Npff, Nr4a1, Nrxn1, Nrxn2, Nrxn3,
Otof, P2rx1, P2rx7, Pak1, Park7, Pclo, Pdx1, Pdzd11, Pnoc, Porcn, Ppfia3, Ppt1, Prkaca, Prrt2, Ptgs2, Ptprn, Ptprn2, Rab11b, Rab11fip2, Rab11fip5, Rab1a, Rab3a, Rab44, Raf1, Rapgef4,
Rbm4, Reln, Rims1, Rims2, Rims3, Rph3a, Rph3al, Selenom, Selenot, Slc16a10, Slc16a2, Slc18a2, Slc30a8, Slc44a4, Slc6a9, Smad2, Smpd3, Snap23, Snap25, Snap29, Snap47, Snap91, Snapin, Snca, Snord32a,
Snord33, Snord34, Snord35a, Snx19, Sptbn2, Stx11, Stx19, Stx1a, Stx1b, Stx2, Stx4a, Stxbp1, Stxbp2, Stxbp3, Sucnr1, Sv2a, Syk, Syn1, Syn2, Syn3, Synj1, Syt1, Syt10, Syt11, Syt12,
Syt13, Syt2, Syt4, Syt5, Syt7, Syt8, Syt9, Tacr2, Tbx3, Tgm2, Tmf1, Trim9, Trpv4, Trpv6, Ube2q1, Unc13a, Unc13b, Unc13c, Vamp1, Vamp2, Vamp7, Vgf, Vip, Wls, Wnk4,
Wnt7a, Xbp1, Xlr4a, Xlr4b, Ywhaz

GO term: signal release
The process in which a signal is secreted or discharged into the extracellular medium from a cellular source.
Identifier: GO:0023061
Synonyms: signal secretion
Parent terms: is a secretion by cell; part of cell-cell signaling
Child terms with annotated genes: serotonin secretion (9); renin secretion into blood stream (4); dopamine secretion (7); prostaglandin secretion (4); hormone secretion (107); norepinephrine secretion (2); Wnt protein secretion (2); acetylcholine secretion (1); signal release from synapse (91)
